# Congenital Microtia

Organism: Homo sapiens
Source: miEAA, HMDD precursor

microRNAs (4):
hsa-mir-200c hsa-mir-185 hsa-mir-451a hsa-mir-203a
